Organism: Homo sapiens
Source: Enrichr library Azimuth 2023
Set type: marker genes of a cell type
Resource: https://azimuth.hubmapconsortium.org/

Genes (9):
PEBP4, SLC34A2, SFTA2, CYB5A, SFTA3, NAPSA, SELENOP, CXCL17, SFTPD

Gene set: Lung V2 (HLCA)-ann Level 2-Alveolar Epithelium
